Organism: Danio rerio
Source: Alliance of Genome Resources disease annotations
Evidence codes: IEA electronic annotation

Associated genes (7):
- jupa (junction plakoglobin a): implicated via orthology, IEA based on Jup (Mmu)
- jupb (junction plakoglobin b): implicated via orthology, IEA based on Jup (Mmu)
- krt18a.2 (keratin 18a, tandem duplicate 2): implicated via orthology, IEA based on KRT10 (Hsa)
- krt5 (keratin 5): implicated via orthology, IEA based on KRT1 (Hsa); IEA based on KRT1 (Hsa), Krt1 (Mmu)
- krt8 (keratin 8): implicated via orthology, IEA based on KRT1 (Hsa), Krt1 (Mmu); IEA based on KRT1 (Hsa)
- lmnl3 (lamin L3): implicated via orthology, IEA based on KRT10 (Hsa)
- zgc:158846 (zgc:158846): implicated via orthology, IEA based on KRT1 (Hsa); IEA based on KRT1 (Hsa), Krt1 (Mmu)

Disease: epidermolytic hyperkeratosis
An ichthyosis that is characterized by generalized erythema, skin blisters and skin fragility, manifested at birth.
Identifier: DOID:4603
Synonyms: BCIE; BIE; bullous congenital ichthyosiform erythroderma; bullous erythroderma ichthyosiforme; bullous erythroderma ichthyosiformis congenita of Brocq; bullous ichthyosiform erythroderma
Parent terms: is a ichthyosis; is a Genetic Skin Diseases
Child terms with annotated genes: epidermolytic hyperkeratosis 1 (3); epidermolytic hyperkeratosis 2 (2)
